Bifidobacterium longum: curated Gene Ontology annotations
Source: UniProt-GOA
Evidence codes: EXP inferred from experiment; IDA direct assay; IPI physical interaction; ISS sequence or structural similarity

peptidoglycan-based cell wall (cellular component, GO:0009274)
- bsh (Bile salt hydrolase/transferase): located in, IDA PMID:17557824

L-alanine conjugated cholate hydrolase activity (molecular function, GO:7770005)
- bsh: enables, ISS

L-histidine conjugated cholate hydrolase activity (molecular function, GO:7770008)
- bsh: enables, ISS

L-serine conjugated cholate hydrolase activity (molecular function, GO:7770004)
- bsh: enables, ISS

alpha-L-arabinofuranosidase activity (molecular function, GO:0046556)
- afuB (Exo-alpha-(1->6)-L-arabinofuranosidase): enables, EXP PMID:21851513

amino acid conjugated cholate hydrolase activity (molecular function, GO:7770003)
- bsh: enables, ISS

chenodeoxycholoyltaurine hydrolase activity (molecular function, GO:0047742)
- bsh: enables, EXP PMID:10831430; enables, EXP PMID:16905539

choloylglycine hydrolase activity (molecular function, GO:0045302)
- bsh: enables, EXP PMID:10831430; enables, EXP PMID:16905539; enables, IDA PMID:25470405

protein binding (molecular function, GO:0005515)
- bsh: enables, IPI with UniProtKB:P00747 PMID:17557824
